respiratory chain complex II assembly
Escherichia coli K-12, Gene Ontology annotations

The aggregation, arrangement and bonding together of a set of components to form respiratory chain complex II.

Identifier: GO:0034552
Parent terms: is a protein-containing complex assembly
Aspect: biological process
Evidence codes: IDA direct assay; IEA electronic annotation

Genes annotated directly (1):
- sdhE (FAD assembly factor): acts upstream of or within, IDA PMID:26644464 | involved in, IDA PMID:26644464; IEA
